Hemiparesis
Homo sapiens, DisGeNET, all sources

UMLS: C0018989
Class: Sign or Symptom

Score 0.3 or more (2):
- BCHE (butyrylcholinesterase)
- PLAT (plasminogen activator, tissue type)

Score 0.1 to 0.3 (83):
ATP1A2, COL4A1, SCN1A, SLC2A1, ALAD, FAS, ATP1A3, C4A, CACNA1A, CCR1, COL3A1, ENG, FGFR1, MTOR, GALC, GBE1, GNAQ, CFH, CFHR1, HLA-B, HLA-DQB1, SP110, RBPJ, IL10, IL12A,
KRAS, MEFV, MT-TC, MT-CO1, MT-CO2, MT-CO3, MT-CYB, MT-ND1, MT-ND5, MT-ND6, MT-TF, MT-TK, MT-TL1, MT-TQ, MT-TS1, MT-TS2, MT-TV, MT-TW, NF2, NID1, NOTCH1, OPA1, PDGFB, PRNP, RASA1,
SLC1A3, SMARCB1, STAT4, TGFBR3, TLR4, TPP2, TSC1, TSC2, TTR, KLRC4, DNM1L, CFHR3, PDCD10, TREX1, RHOBTB2, TBK1, PNPLA8, SUFU, ERAP1, ADA2, DLL4, TBC1D24, ARHGAP31, DOCK6, IRF2BPL,
ANGPTL6, IL23R, WDR62, EOGT, UBAC2, CYP26C1, TUBB2B, IL12A-AS1

Score below 0.1, mostly text-mined (6):
BDNF, ENPEP, FAP, MMP9, NOTCH3, CIMT
